Organism: Rattus norvegicus
Source: Rat Genome Database disease ontology annotations
Evidence codes: ISO sequence orthology

Genes annotated directly (1):
- Ints6 (integrator complex subunit 6): ISO from ClinVar; ISO from OMIM

Disease: autosomal dominant intellectual developmental disorder 78
An autosomal dominant intellectual developmental disorder that is characterized by neurodevelopmental abnormalities including intellectual disability, language and motor delays, autism spectrum disorder, and epilepsy or seizures and that has material basis in heterozygous mutation in the INTS6 gene on chromosome 13q14.
Identifier: DOID:0081467
Synonyms: INTELLECTUAL DEVELOPMENTAL DISORDER, AUTOSOMAL DOMINANT 78
Parent terms: is a autosomal dominant intellectual developmental disorder
